Organism: Sus scrofa
Source: Gene Ontology annotations
Aspect: biological process
Evidence codes: IEA electronic annotation

Genes annotated directly (1):
- F12: involved in, IEA

GO term: Factor XII activation
Any process that activates Factor XII (Hageman factor). Factor XII is a protein synthesized by the liver that circulates in an inactive form until it encounters collagen or basement membrane or activated platelets (as occurs at the site of endothelial injury). Factor XII then undergoes a conformational change (becoming factor XIIa), exposing an active serine center that can subsequently cleave protein substrates and activate a variety of mediator systems. Factor XII is a participant in the clotting cascade as well as the kinin cascade.
Identifier: GO:0002542
Synonyms: Hageman factor activation
Parent terms: is a regulation of acute inflammatory response; is a positive regulation of protein processing; part of plasma kallikrein-kinin cascade
Regulates: positively regulates activation of plasma proteins involved in acute inflammatory response
